Organism: Mus musculus
Source: CellMarker 2.0
Tissue: Intestine
Condition: Invasive adenocarcinoma

Marker genes (1):
- Ncr1 (natural cytotoxicity triggering receptor 1): experiment (PMID 34496236)

Cell type: Natural killer cell, Intestine, Invasive adenocarcinoma
Cell Ontology: CL:0000623
Papers: Tumor-initiating stem cell shapes its microenvironment into an immunosuppressive barrier and pro-tumorigenic niche. Cell reports 2021 (PMID 34496236)
